Amiodarone
Homo sapiens, Harmonizome dataset DrugBank Drug Targets

A member of the class of 1-benzofurans that is 1-benzofuran substituted by a butyl group at position 2 and a 4-[2-(diethylamino)ethoxy]-3,5-diiodobenzoyl group at position 3. It is a cardiovascular drug used for the treatment of cardiac dysrhythmias. (Chemical Entities of Biological Interest Ontology, CHEBI_2663)

Link: http://www.drugbank.ca/drugs/DB01118
Set type: drug
Association: protein-drug associations by manual literature curation
Measurement: association by literature curation

Genes (7):
CYP3A7 CACNA2D2 CYP1A1 ADRB1 CACNA1H KCNH2 CYP2A6
